Creb3l3 (cAMP responsive element binding protein 3-like 3)
Mus musculus, DoRothEA, low-confidence levels D and E

Confidence scale: A (highest, curated) to E (lowest, predicted from motifs or co-expression)

Confidence E, positive mode of regulation (341):
Tat F9 Hrg Agxt2 Cyp3a41a C8a Ins2 Klk1b27 Gda Cyp3a59 B3galt5 Gp2 Cpn1 AY761185 Serpinb3d Tdo2 Krt20 Sult2a3 Vil1 Sppl2c Apoa1 Agr3 Guca2a Reg1 Mep1b
Sult2a4 Prl Clca4b Klk1b5 A1cf Gkn1 Akap4 Hpx Serpina1c Defa41 Eps8l3 Atp4b Nr5a1 Hnf4a Defa24 Fabp1 Clrn3 Serpinb3a Defa42 Xdh Crnn Krt6a Try10 Tmem92 Bod1
Muc17 Orm3 Krt82 Odf1 Trim15 Tmem270 Hamp2 Bnip5 Lypd8 Defa29 Tm4sf20 Prss1 Defa20 Tm6sf2 Abcg8 Defa28 Cdh17 Ceacam1 Gtsf1l Pigr Hnf1b Sis Fgb Krt6b Cpa2
Hnf4g Pgk2 Akp3 Ms4a8a Isx Alppl2 Slc6a19 Klk1b4 Hamp Actrt2 Bpifb2 Akr1d1 Entpd8 Spata3 Atp4a Defa38 Ctse Guca2b Sertm2 Otop2 Serpina6 Klk1b1 Serpina1e Ins1 Anks4b
Kng2 Defa37 Ceacam2 Crp Adad1 Cpb2 Agxt Serpina11 Tmprss11e Clps Slc5a1 Sycn Fabp2 Mbl2 Cela3b Defa22 Cyp3a41b C4bp Krt4 Sult2a1 Acsm2 Cgn Ctrb1 Cyp4f18 Efna3
Apof Adam2 Lelp1 Padi1 Arl14 Klk1b16 Apoh Plekhg6 Defa31 Clca1 Klk1 Tm4sf4 Orm1 Reg3g Defa5 Mybpc1 Ceacam10 Cyp3a57 Serpinc1 Defa17 Mogat2 Muc13 Aoc1l1 Cpb1 Best2
Gpa33 Defa2 Cdx2 Krt31 Tmem150b Cetn1 Orm2 Sprr3 Defa27 Krt33a Aoc1l3 Zg16 Slc13a2 Cyp3a44 Defa43 Sult2a5 Ehf Serpinb3c Hp Ms4a12 Dmrtc2 Krt33b Cyp4f15 Garin3 Tmigd1
Fgg Cdhr2 Klk1b3 Slco1b2 Lypd4 Bpifa3 Defa26 Klk1b11 Apoc3 Slc2a2 Lbp Foxa3 Afm Znrf4 Cyp3a16 Reg2 Slc25a47 Aoc1 Ca7 Klk1b22 Cyp4f14 Defa30 Slc10a2 Clca4a Defb36
Vtn Reg3b Serpina1a Tnp1 Myo1a Prm2 Adh7 Reg3a Ugt2a3 G6pc1 Actl7a Itih1 Crisp3 Adgrg7 F2 Krt8 Aadac Padi3 Defa25 Dhrs2 Cyp3a13 Serpinb13 Prss3 Star Sult1b1
Rhcg Defa34 Crisp1 Serpina1d Try5 Apoa5 Acy3 Il36a Cabs1 Col17a1 Klk1b26 Slc22a7 Prr30 Klk1b9 Defa3 Tff1 Nr0b2 Cdhr5 Spata16 Kng1 Pnlip Slc27a2 Defa35 Tm4sf5 Lipf
Tprn Cd5l Prap1 Alpi C9 Kif2b Mat1a Sstr3 Aoc1l2 Ambp Reg3d Syt8 Serpina7 Defa36 Slc17a4 Habp2 Smim24 Pla2g1b Serpinb3b Rpl10l Cyp3a11 Fshb Fga Pah Apcs
Ahsg Defa32 Defa21 Cela3a Fgl1 Apoa2 Klk1b21 Reg4 Slc26a3 Spmip9 Tgm4 Prodh2 Adam30 Cyp3a25 Nr1h4 Dmrtb1 Gcg Hmgcs2 Actl9 Atoh1 Prss2 Sult2a7 Muc5ac Sult2a6 Olfm4
Defa33 Pglyrp2 Scin C8b Fxyd3 Spaca1 Cyp4f40 Nherf1 Igfbp1 Cblif Pgc Tgm3 Serpina1b Defa23 Dusp23 Apoa4 Sult2a2 Klk1b8 Thpo Spaca4 Klk1b24 Gc Trpd52l3 Cpn2 Foxa2
Alb Aldob Baat Nr1i2 Hao1 Sult2a8 Spink1 Defa39 Oit3 Ubqln3 Acp3 Gpx2 B3gnt3 Defa40 Try4 Cpa1
